# negative regulation of hippo signaling

Organism: Saccharomyces cerevisiae S288C
Source: Gene Ontology annotations
Aspect: biological process
Evidence codes: IBA biological aspect of ancestor

Any process that stops, prevents, or reduces the frequency, rate or extent of hippo signaling.

Genes annotated directly (1):
- FAR11 (Far11p): involved in, IBA

Identifier: GO:0035331
Synonyms: negative regulation of hippo signaling pathway
Parent terms: is a regulation of hippo signaling; is a negative regulation of intracellular signal transduction
Regulates: negatively regulates hippo signaling
